# GOBP_REGULATION_OF_NEURON_MIGRATION

Organism: Homo sapiens
Source: MSigDB 2026.2.Hs, GO biological process

regulation of neuron migration

Members (38):
ADAT2 ADGRG1 ARHGEF2 CAMK2A CAMK2B COL3A1 CTNNA2 CUL5 CX3CL1 DAB2IP FLNA GPR161 IGSF10 KIF20B KIF26A MDK NEXMIF NIPBL NSMF NTNG1 NTNG2 PHACTR1 PLAA PLXNB2 RAPGEF2
RELN RNF7 SEMA6A SHTN1 SOCS7 SRGAP2 SRGAP2C TBC1D24 TNN ULK4 VRK1 WDR62 ZNF609

Exact source: GO:2001222
